Organism: Mus musculus
Source: Gene Ontology annotations
Aspect: biological process
Further genes annotated only to more specific terms: 1219
Evidence codes: IMP mutant phenotype; ISS sequence or structural similarity

Genes annotated directly (3):
- Tnp1 (transition protein 1): involved in, ISS
- Lepr (leptin receptor): involved in, IMP PMID:12594516
- Lep (leptin): involved in, IMP PMID:8589726

GO term: sexual reproduction
A type of reproduction that combines the genetic material of two gametes (such as a sperm or egg cell or fungal spores). The gametes have an haploid genome (with a single set of chromosomes, the product of a meiotic division) and combines with one another to produce a zygote (diploid).
Identifier: GO:0019953
Parent terms: is a reproductive process
Child terms with annotated genes: gamete generation (977); mating (11); fertilization (248); meiotic cell cycle (286)
